microRNA set: excitatory synapse pruning (GO:1905805)
Species: Mus musculus
Database: miEAA, GO Annotations indirect mature

microRNAs (1):
- mmu-miR-34a-5p
